Disease: Charcot-Marie-Tooth disease dominant intermediate F
Species: Homo sapiens
Database: Rat Genome Database disease ontology annotations
Description: A Charcot-Marie-Tooth disease intermediate type that has material basis in heterozygous mutation in the GNB4 gene on chromosome 3q28.
Identifier: DOID:0110206
Synonyms: autosomal dominant intermediate Charcot-Marie-Tooth disease type F; CMTDIF; GNB4-RELATED CONDITION
Parent terms: is a Charcot-Marie-Tooth disease intermediate type; is a autosomal dominant disease
Evidence codes: IAGP association of genotype and phenotype

Genes annotated directly (1):
- GNB4 (G protein subunit beta 4): IAGP from ClinVar; IAGP from OMIM; IAGP from ClinVar PMID:16199547; 6 more
